# PMC4471824-mmc4.xlsx-Up-Downregulated Genes-Unnamed 14

Organism: Homo sapiens
Source: Enrichr library Rummagene signatures
Set type: gene sets mined from supplementary tables of open-access papers
Resource: https://rummagene.com/

Labelled up (20):
CYP2A6, FBP2, SLC23A1, PNLIPRP2, MEGF10, WIF1, RAB3C, NRARP, CNR1, TBX5, PLP1, CYP2A13, CYP2A7, HHIP, TFR2, CRABP2, FAM13C, LGALS4, PRRX1, FGA

Study: PMC4471824
